BENIGN PROSTATIC HYPERPLASIA AND LOWER URINARY TRACT SYMPTOMS
Homo sapiens, Enrichr library GWAS Catalog 2025

Set type: genes mapped to variants associated with a trait
Resource: https://www.ebi.ac.uk/gwas

Genes (18):
- BCL11A (BCL11 transcription factor A)
- CIMAP1A (ciliary microtubule associated protein 1A)
- CLPTM1L (CLPTM1 like)
- CTAGE1 (cutaneous T cell lymphoma-associated antigen 1)
- DNAJC1 (DnaJ heat shock protein family (Hsp40) member C1)
- EBLN1 (endogenous Bornavirus like nucleoprotein 1)
- FGFR2 (fibroblast growth factor receptor 2)
- GATA5 (GATA binding protein 5)
- GATA6 (GATA binding protein 6)
- H2BC13 (H2B clustered histone 13)
- HNF1B (HNF1 homeobox B)
- MACROH2A1 (macroH2A.1 histone)
- RNASEH2B (ribonuclease H2 subunit B)
- STARD4 (StAR related lipid transfer domain containing 4)
- TBX3 (T-box transcription factor 3)
- TBX5 (T-box transcription factor 5)
- TERT (telomerase reverse transcriptase)
- WDR11 (WD repeat domain 11)
